GO0019900 kinase binding
Homo sapiens, miEAA, miRWalk GO mature

microRNAs (76):
hsa-miR-15a-5p, hsa-miR-214-3p, hsa-miR-504-5p, hsa-miR-34c-5p, hsa-miR-155-5p, hsa-miR-128-3p, hsa-miR-153-3p, hsa-miR-130b-3p, hsa-miR-331-3p, hsa-miR-451a, hsa-miR-199a-5p, hsa-miR-29a-3p, hsa-miR-195-5p, hsa-miR-23b-3p, hsa-miR-1-3p, hsa-miR-17-5p, hsa-miR-146a-5p, hsa-miR-324-3p, hsa-miR-7-5p, hsa-miR-93-5p, hsa-miR-181a-5p, hsa-miR-98-5p, hsa-miR-210-3p, hsa-miR-484, hsa-miR-92a-3p,
hsa-miR-99a-5p, hsa-miR-30c-5p, hsa-miR-20a-5p, hsa-miR-15b-5p, hsa-miR-1226-3p, hsa-miR-16-5p, hsa-miR-125b-5p, hsa-miR-142-3p, hsa-miR-30a-5p, hsa-miR-124-3p, hsa-miR-383-5p, hsa-miR-320a-3p, hsa-miR-222-3p, hsa-miR-193b-3p, hsa-miR-744-5p, hsa-miR-340-5p, hsa-miR-675-5p, hsa-miR-335-5p, hsa-miR-26b-5p, hsa-miR-532-3p, hsa-miR-200a-3p, hsa-let-7b-5p, hsa-miR-103a-3p, hsa-miR-21-5p, hsa-miR-149-5p,
hsa-miR-24-3p, hsa-miR-212-3p, hsa-miR-330-5p, hsa-miR-221-3p, hsa-miR-34a-5p, hsa-miR-100-5p, hsa-miR-423-3p, hsa-miR-132-3p, hsa-miR-769-3p, hsa-miR-877-5p, hsa-miR-192-5p, hsa-miR-33a-5p, hsa-miR-1224-5p, hsa-miR-375-3p, hsa-miR-26a-5p, hsa-miR-361-3p, hsa-miR-215-5p, hsa-miR-106b-5p, hsa-miR-106a-5p, hsa-miR-34b-5p, hsa-miR-615-3p, hsa-miR-125a-5p, hsa-miR-501-5p, hsa-miR-590-3p, hsa-miR-1262,
hsa-miR-204-5p
